# sinensis

Organism: Homo sapiens
Source: Harmonizome dataset GeneRIF Biological Term Annotations
Set type: biological term
Association: gene-biological term associations from literature-supported statements describing functions of genes
Measurement: association by literature curation

Genes (7):
- MCM7 (minichromosome maintenance complex component 7)
- E2F1 (E2F transcription factor 1)
- TERT (telomerase reverse transcriptase)
- KL (klotho)
- IL1B (interleukin 1 beta)
- IL18 (interleukin 18)
- TP53 (tumor protein p53)
